# PMC9574515-mmc1.xls-THP1 0 Min GM-CSF-Target Gene Symbol GLI2

Organism: Homo sapiens
Source: Enrichr library Rummagene transcription factors
Set type: gene sets mined from supplementary tables of open-access papers
Resource: https://rummagene.com/

Genes (769):
WSB1, UBE2C, MUL1, AMFR, BMI1, USP32, RPL18, USP17L28, USP17L15, RC3H1, UBE2E3, PCGF1, MPND, ENC1, TRIM65, UHRF2, USP40, RFFL, BIRC2, TRIM64C, RNF180, PEX10, BAP1, TRIM43, HERC1,
CCNB1IP1, STC1, FBXO3, USP17L4, VHL, RNF144A, OTUD7B, ANAPC5, PWP1, FOXD4, RICTOR, USP20, SPSB2, EED, CUL4A, IRF2BP1, RNF135, USP22, MYCBP2, DAZ1, STAMBP, RCHY1, SMURF2, TRIM36, RNF220,
FEM1B, KLHL21, TRIM63, USP17L27, BTRC, UBE3C, UBE2QL1, RCBTB1, RPL14, USP4, RNF31, USP9X, UBE2S, UBE2F, OTUB2, RC3H2, EP300, DCAF13, SOCS6, TRIM49, HLTF, TRIM59, MIB2, MARCHF10, RNF40,
DDB2, KCTD5, RAB40A, RNF146, DAZ2, UBE2R2, MID1, FBXO30, FBXW7, DZIP3, USP17L7, TRIM6, USP38, FBXO2, USP17L21, USP47, USP17L6P, GNB2, LITAF, SPOP, CUL1, ASB18, WSB2, RFPL3, DCAF8,
USP42, RBX1, USP50, UBE3A, CBLB, AMBRA1, RNF182, USP5, DCAF4, RNF34, IFNA1, WDR12, MAGEB2, RNF213, KBTBD8, AURKA, FBXL15, RNF208, NEDD4, PELI2, HOXB4, RNF13, SNRNP40, BIRC6, USP17L1,
KCMF1, RFWD3, UBE2O, USP17L18, PML, ASB3, ERCC8, TRIM27, TBL1Y, ARIH2, RNF41, TBL1XR1, RNF26, DCAF12, TRIM62, TRIM50, DCAF4L1, TRIP12, UBE2U, MEX3C, UBE2L6, TRIM35, TRIM39, KLHL7, TRIM43B,
IFNA6, FBH1, RAB40C, RBBP7, TRIM41, TRIM54, ASB5, ARNT, AREL1, IFNA14, USP15, MGRN1, TRIM58, FANCL, NLE1, UBE2D3, USP17L22, SOCS2, USP21, CDC16, USP48, FBXO4, RNF5, UBE4A, FOXD4L3,
PDLIM2, KLHL2, LONRF1, HDAC4, KLHL27, CRBN, TAF1D, WDR59, CUL7, BIRC7, KLHL36, ASB2, RAB40B, WWP2, UBE2N, RBCK1, NSMCE2, KLHL30, RNF126, SMURF1, UBE2B, BRWD1, SHPRH, SH3RF1, BFAR,
UBE3D, USP2, UBE2H, USP17L30, MDM2, FBXO44, KLHL18, VCPIP1, TRIM31, USP14, ASB14, POC1B, G2E3, ZBTB18, CUL5, UBR4, USP29, RNF43, GAN, CDCA3, RNF150, USP30, KEAP1, ATXN3, RNF123,
USP26, DCUN1D1, BIRC8, UBR7, DCAF5, ANAPC7, UBR2, TMF1, PRKN, MARCHF3, COPS5, FBXO33, IRAK4, MARCHF1, OTUD6B, TRIM68, RBBP5, PIAS4, NACC1, TRIM33, WDR76, RAB40AL, STUB1, UBE2G1, VPS41,
KLHL42, CDC26, USP46, PDZRN4, RHOBTB1, RNF38, TRIM49D1, HERC3, ASB17, FOXD4L6, MKRN3, RNF4, FOXD4L4, SPSB4, ZNRF2, TBL1X, UBE2E1, UCHL5, UBE2Z, PCGF2, USP13, TRIM26, HACE1, RAG1, RPL27,
ZNRF1, FBXL14, ARIH1, ASB12, IRAK1, MDM4, HUWE1, UFL1, ANAPC11, MIB1, NEURL1, TRIM8, TRAF3IP2, BARD1, HECW2, SOCS1, RFPL2, UBE2K, SOCS5, FBXW5, KDM2B, MARCHF9, ATG16L1, TRIM69, USP28,
XIAP, CSH1, RNF2, CUL4B, UBR1, CCNF, FBXW10, NUP43, PPM1D, DTX3L, ANAPC1, USP37, GH1, MKRN2, UBE2G2, USP35, ANKIB1, TRIM71, VPS18, UCHL1, FBXO42, WWP1, TRIM28, UBOX5, UBA3,
IFNA4, SOCS7, KLHL17, KCTD11, KLHL31, DCAF4L2, HECTD2, FBXL19, COP1, KLHL34, DAZL, MALT1, ZMIZ2, MNAT1, SIAH2, RNF111, PDZRN3, USPL1, USP17L12, PIAS2, DAZ3, SPSB3, RNF114, RNF145, PARP11,
PELI1, CREBBP, UBE2Q1, RNF128, AIRE, FBXL4, NEURL2, ASB10, BTBD1, RNF125, MAGEB4, USP7, YOD1, USP16, OTUD4, UBE2L5, MED8, UBE3B, CHFR, TRIM40, USP43, FBXO27, LNX1, SIAH1, KLHL5,
GPR50, DAZ4, USP12, USP17L19, CNOT4, JOSD1, RNF11, KLHL10, USP45, GPR75-ASB3, AHR, UCHL3, GRWD1, GH2, RPL24, UBE2L3, RNF6, CIAO1, CDC23, FBXO31, TRIM11, FBXO8, RBBP4, KLHL28, DCAF7,
FOXD4L5, OTUD5, MARCHF8, SKP2, NEURL3, IFNA13, TRIM64, RLIM, TRAF6, TRIM77, RNF103, ASB6, FZR1, WDR5, DCAF11, FBXW2, CYLC2, TTC3, LRRC41, USP17L29, OTULIN, USP33, TLE1, RNF19B, KBTBD2,
RNF187, KBTBD3, CSH2, RAD18, TRAF2, BRCA1, TRIM17, WDR53, KLHL29, KLHL3, RING1, MID2, UHRF1, WDR26, FBXO11, TRIML2, RACK1, RWDD3, ASB8, HECW1, NAE1, IFNA21, PRC1, USP3, TRIM15,
CUL9, KLHL14, TRIM25, RPL12, MAGEB1, USP17L5, UBE2W, PDE4D, RNF185, TRIML1, HERC2, BRAP, MSL2, DCAF10, KCTD10, PAFAH1B1, USP17L10, RNF14, TSG101, KLHL41, TRIM13, CISH, KLHL13, TLE2, ASB1,
PSMD14, TRIM49C, USP1, USP17L3, MBD3L1, ZRANB1, USP19, ASB4, KAT2B, TNFAIP1, DTX1, RHOBTB3, RHOBTB2, KLHL9, MARCHF4, RMND5B, FBXO6, TRIM47, WDSUB1, USP10, HERC4, FBXL2, STAMBPL1, RNF216, RNF24,
USP17L20, UBE2A, TRIM34, UBE2NL, SYVN1, DCAF17, FBXO7, PRPF19, ASB16, FBXL12, ASB7, CDC34, IFNA7, MKRN4P, FUS, ATG10, PIAS3, MKRN1, IRF2BPL, BCL6B, TRIM32, KLHL20, USP51, FBXO40, RNF167,
KLHL12, KBTBD7, ZNRF4, USP9Y, KLHL32, TOPORS, DTX3, CDC27, USP17L26, RNF20, KLHL1, PPIL2, PHIP, KLHL38, TRIM72, DCUN1D3, TRPC4AP, KCTD6, DCUN1D2, SPSB1, RPL37, WDR82, ITCH, OSTM1, MAP3K1,
CUL3, TRIM49D2, CORO7, FBXW8, RNF44, LRSAM1, OTUD7A, ANAPC4, RNF10, UBE2M, CADPS2, IFNA2, UBE2E2, USP17L11, TRIM24, TRIM56, MARCHF11, KCTD13, UBR3, USP36, MYLIP, RNF168, DCAF6, KLHL26, ZNRF3,
SH3RF3, FBXW11, RNF25, KLHL15, RNF19A, UBE2J1, MARCHF6, RNF130, USP49, HECTD3, KLHL22, USP17L8, TRIM38, KLHL23, JOSD2, PELI3, RNF169, FBXO24, BACH1, TRAF5, RFPL4A, KBTBD13, TRIM45, RNF181, SOCS3,
ATG3, PJA2, FBXO45, HERC6, RNF7, DTX4, KLHL8, MARCHF2, TNFAIP3, BIRC3, USP8, COMMD3-BMI1, UBE2D1, UBE2V2, UBR5, TRIM37, USP6, RNF149, ANAPC10, MARCHF7, RFPL4AL1, LTN1, IFNA16, DCAF1, CCIN,
RNF133, NEURL1B, CBX4, UBE2T, PEX12, RFPL1, LRR1, FBXO32, SMU1, KBTBD12, ZFP91, NSMCE1, USP17L24, ASB11, USP31, UEVLD, CUL2, PEX2, HECTD1, FBXO21, FBXL5, ZBTB16, RPL7, PIAS1, FBXW10B,
KCTD21, F9, RNF151, USP17L17, RNF121, TLE3, ANAPC13, FBXL6, RPL3, FOXD4L1, RANBP2, USP24, ZC3HC1, OTUB1, ASB13, KLHL24, SKIC8, CSHL1, TRIM49B, CDC20, MYSM1, USP44, DTL, UNKL, RBBP6,
USP11, TRAF4, TULP4, CYLD, UBE2D2, UBE2I, USP17L25, FBXO10, SART1, TRIM64B, IFNA8, DCAF15, OTUD6A, ELOC, RNF139, KLHL25, RASD2, RNF186, USP17L13, IFNA10, IFNA17, RNFT1, RNF152, OTUD1, UBE2Q2,
USP17L2, UBE4B, TRIM23, HECTD4, KLHL4, NEDD4L, FBXL3, UBAC1, TRIM46, ABTB1, UFC1, RNF141, USP25, TRAIP, ZSWIM2, RABGEF1, RNF8, ASB15, CBLL2, RNF166, PJA1, TRIM3, DTX2, KATNB1, RNF170,
ANAPC2, BACH2, FBXO22, ELOB, RNF113A, TRAF3, SH3RF2, TRAF7, KBTBD11, IFNA5, FBXL7, ASB9, TRIM9, E4F1, USP34, CBLL1, SOCS4, TRIM2, FBXO9, FBXL8, BRCC3, CBL, FBXO25, TRIM21, RNF217,
CBLC, RPL19, RNF122, RNF115, UBE2J2, RPL4, FBXO17, NHLRC1, WDR5B, USP54, ZMIZ1, TRIM51G, NFX1, DDB1, RNF144B, NOSIP, WDTC1, TRIM51, MARCHF5

Study: PMC9574515
